Set: LINC01563
Species: Homo sapiens
Database: Enrichr library lncHUB lncRNA Co-Expression
Set type: genes whose expression correlates most with the named gene across public RNA-seq samples
Resource: https://amp.pharm.mssm.edu/lnchub/

Genes (100):
APBA2 APBB1 APC2 ASIC1 ASTN1 ATAT1 ATP1B2 BAALC BCAN CACNG7 CERS1 CLASP2 CLIP2 CMTM5 CORO2B CRB1 CRMP1 CSPG5 CTNND2 DCLK2 DENND5A DIPK1C DNAJC18 DNER FAM181B
FEZ1 FMN2 FXYD6 FYN GDF1 GDI1 GFAP GPM6A GPM6B GPR37L1 GPRC5B GRIA4 GRIK2 GRIK4 HEPACAM HEPN1 IGSF11 KCNJ10 LSAMP METRN MIR9-1HG MTSS2 NCAM1 NIM1K NLGN2
NLGN3 NRXN2 OLIG1 PCDHGA1 PCDHGA10 PCDHGA11 PCDHGA12 PCDHGA2 PCDHGA3 PCDHGA4 PCDHGA5 PCDHGA6 PCDHGA7 PCDHGA8 PCDHGA9 PCDHGB1 PCDHGB2 PCDHGB3 PCDHGB4 PCDHGB5 PCDHGB6 PCDHGB7 PCDHGC3 PCDHGC4 PCDHGC5
PCYT1B PHLPP1 PPP2R2B PURG QKI RAB33A RAB41 RFTN2 RFX4 RND2 SCD5 SCHIP1 SCRG1 SEPTIN3 SHISA4 SLC35F1 SLITRK2 SYT11 TMPRSS5 TRIM9 TSC22D4 TTYH2 TUBB2B VXN ZBTB47
